# negative regulation of regulatory ncRNA-mediated heterochromatin formation

Organism: Arabidopsis thaliana
Source: Gene Ontology annotations
Aspect: biological process
Evidence codes: IBA biological aspect of ancestor

Any process that decreases the frequency, rate or extent of non-coding RNA-mediated heterochromatin formation.

Genes annotated directly (1):
- AT3G15140 (Polynucleotidyl transferase, ribonuclease H-like superfamily protein): involved in, IBA

Identifier: GO:0060906
Synonyms: negative regulation of ncRNA-mediated heterochromatin formation; negative regulation of RNAi-mediated heterochromatin assembly
Parent terms: is a regulation of regulatory ncRNA-mediated heterochromatin formation; is a negative regulation of heterochromatin formation; is a negative regulation of gene silencing by regulatory ncRNA
Regulates: negatively regulates regulatory ncRNA-mediated heterochromatin formation
